# ZBTB47 (zinc finger and BTB domain containing 47)

Organism: Homo sapiens
Source: ChEA3 tissue library, fibroblast
Content: genes co-expressed with the factor in samples of this tissue

Co-expressed genes (300):
ATP8B2, LAMB2, MRC2, ADGRA2, CNOT12, PKD1, LRP1, UBXN6, RP11-958N24.1, ABCA2, ST6GALNAC6, KIRREL1, FBLN2, CTIF, COL16A1, AP2A1, TNRC18, RAB11FIP3, CTDSP1, PLXND1, CD99L2, PDGFRB, VASN, NUCB1, BCL2L2,
HSPG2, PPP1R9B, WDTC1, KANK2, MXRA8, NDST1, RAB11FIP5, TMEM250, SLC38A10, EVC, TIMP2, MLLT1, MMP14, ZBTB7B, CERCAM, MGAT4B, ZBTB4, LAMP1, EHBP1L1, ABR, CIC, PLEKHM2, RXRA, FKBP10, DMPK,
DNAJB2, NAGLU, TBC1D9B, TFE3, MAN2B1, NIBAN2, LRP10, ARHGEF40, RP11-1212A22.1, HDAC5, FKBP8, PLXNA1, GNA11, CTSZ, ZSWIM8, SRC, OSBPL5, THRA, PLXNB2, SBNO2, MMP2, CYTH3, CUEDC1, ARAP1, TBC1D2B,
CHPF2, ZNF358, MEGF8, WIZ, LZTS2, LOXL1, NFIX, DENND5A, STAT6, GRINA, SCARF2, CDC42BPB, CEP170B, H6PD, JDP2, COL1A2, MPRIP, PKD1P1, ABL1, PXDC1, PACS1, TLE5, MYO1C, EML3, SYDE1,
CLIP2, CD151, PIP5K1C, METRNL, ESYT2, CD81, TNS2, CYBRD1, TESK1, ZCCHC24, HDAC7, MTSS2, RAPGEF1, TRIM8, COL6A2, ADAM33, NFE2L1, ARHGAP23, ZBTB22, PTPRM, GLIS2, MLLT6, PIEZO1, BTBD2, CHPF,
EVI5L, DIRAS1, WDR81, THBS2, CBX7, TTC7A, MARVELD1, PPP1R12C, SLIT3, TMEM119, EXOC7, CALCOCO1, SLC9D1, SNX33, TBKBP1, USF2, MINK1, EMILIN1, SKI, PCDHGA12, MAPKAPK2, PKN1, LYNX1, PAM, TNS1,
ADAMTS2, PTK7, BCL9L, STIM1, TNFSF12, LTBP3, CENPB, ATRN, ADD1, ATXN7L3, FBXW5, SDF4, MEGF6, FURIN, ZC3H7B, ARHGEF25, SELENON, APLP2, LRP3, MIB2, TMEM129, ZNF865, FKBP9, CNTNAP1, B3GNT9,
SLC66A2, ANXA6, RARA, FBN1, SIRPA, MXRA7, MAN2B2, MYO1D, ZHX3, TRAF7, CTDSP2, SORBS3, MAP7D1, TMEM240, CICP14, LTBP2, CHD3, DVL1, ORMDL3, KCTD11, DAAM2, LAMA4, MYOF, PEA15, TAOK2,
ARHGEF11, B4GALT2, RASA3, MEF2D, SNX9, MAPK3, CSF1, ADCY7, PLEKHO2, DAB2IP, AP2A2, TMEM259, COL6A1, RPS6KA2, NFATC4, ADAMTS10, CAVIN1, CSNK1G2, SMPD1, BACE1, RUSC2, PTPN21, DLST, NSMF, IGFBP4,
SLC12A4, APP, PCDHGC3, MBTPS1, CHST3, SH3BP5L, ATP10A, TNK2, ERGIC1, SAMD4B, INPPL1, POFUT2, PODN, TEKTIP1, AEBP1, PLEC, MAST2, GAA, GAS1, C6orf89, RXRB, LZTR1, SPEG, LIMK1, INF2,
KIFC2, IQSEC1, ARHGEF2, NUMA1, RGP1, SETD7, RECK, GJD3, MGAT1, BLTP2, ERF, GNAI2, GNB2, FN1, FHIP2B, TOM1L2, TLN1, RING1, CDC42EP1, OPLAH, KHNYN, COL5A1, VPS26B, PHF1, MYO9B,
COL1A1, MAN1B1, ZNF512B, PPP1R18, C1RL, ZER1, C15orf62, SBF1, PIK3R2, RRBP1, SCYL1, BAHCC1, LAMC1, CYB5R3, RAB35, GPC1, ACAP3, USP20, AKT1, PINK1, PPP6R2, GPR107, RNH1, ABHD17A, ARHGEF10L
